Disease: non-syndromic X-linked intellectual disability 101
Species: Mus musculus
Database: Alliance of Genome Resources disease annotations
Description: A non-syndromic X-linked intellectual disability characterized by global developmental delay that has material basis in hemizygous mutation in the MID2 gene on chromosome Xq22.3.
Identifier: DOID:0112048
Synonyms: INTELLECTUAL DISABILITY, X-LINKED 101; MID2-RELATED CONDITION; MRX101; XLID101; X-linked intellectual developmental disorder 101; X-linked mental retardation 101
Parent terms: is a non-syndromic X-linked intellectual disability; is a X-linked recessive disease
Evidence codes: IEA electronic annotation

Associated genes (1):
- Mid2 (midline 2): implicated via orthology, IEA based on MID2 (Hsa)
